# Metvixia

Organism: Homo sapiens
Source: DSigDB
Evidence: approved drug, PubChem bioassay activity

Targets (1):
- NR0B1 (nuclear receptor subfamily 0 group B member 1)
